Transcription factor: ETV6 (ETS variant transcription factor 6)
Species: Homo sapiens
Database: ChEA3, Enrichr query co-occurrence library
Content: the 300 genes that most often appear with the factor in gene lists submitted for enrichment analysis

Co-occurring genes (298):
NCOA3, BHLHE40, PXDN, RUNX1, FOXP1, ARID5B, ETS1, HOOK2, CDK6, AURKB, LRIG1, TRAF3, KLF6, STAT3, CD44, HHAT, FOSL2, NCOR2, IRF1, CDKN1A, EGR1, MYC, SMAD3, MYH9, LPP,
FLNB, ZFP36L2, STAT1, DUSP6, JUN, ZFHX3, TRIB1, PKN1, FOS, NFIB, JARID2, PIK3R1, ZFP36L1, TNFAIP3, TNS3, NFIA, CCND2, JUNB, AHNAK, ZMIZ1, FNDC3B, TCF7L2, HIVEP2, BCL6, ATXN1,
BCL3, ETS2, DLEC1, IGF1R, PLPPR3, NAV2, THBS1, ACTN1, HIF1A, CTDSP2, VIM, NOTCH1, NFKB1, LONP1, DUSP12, RREB1, DDR2, PRKCSH, NFKBIA, SOCS3, HOOK1, EFNA2, POLR1G, ABCA1, TGFBR2,
EXT1, PHLDA1, CELF2, DPYSL2, DDIT4, CUX1, ZEB2, SGK1, PDE4B, PDPK1, FRMD4A, RORA, ARID1B, BIRC3, ANXA2, CHD7, ST3GAL1, ATF3, TBL1XR1, ITPR1, ITM2C, BTG1, ICAM1, NR3C1, AFF1,
ARHGAP26, IRF2, SOX4, ASAP1, MRTFA, NAMPT, PRDM1, CELSR1, VCAN, ID2, LYN, ZFP36, GBP2, BCL2, MYO10, ABLIM1, GATD3, FOXO1, UBASH3B, PTP4A3, PBX1, ZMYND8, PFKFB3, NOTCH2, IRF2BP2,
DNPEP, CCND1, ARHGEF3, IQGAP2, NEDD4L, FN1, NRIP1, PTPRJ, NFKBIZ, GADD45B, PIGU, FOXO3, NFIL3, FLI1, UTRN, BTG2, AKAP13, TXNIP, PRKCA, DST, SVIL, SMIM29, EMP1, LDLR, SLC2A1,
TGM2, CHST11, HIVEP1, CFLAR, LITAF, MAP4K4, MARCKS, SH3PXD2A, TLE3, FYN, MEF2C, JAK2, NFKB2, APP, SPTBN1, NIBAN1, KLF4, MSI2, NELL2, NEDD9, PMEPA1, MCL1, SMAD7, TGIF1, DUSP5,
SERPINB8, ARID1A, PITRM1, RUNX2, TAGLN2, HIVEP3, MYOF, FOXN3, MAP3K1, TRPS1, PARP14, CTSC, SORL1, PDE4D, NDRG1, LRRFIP1, CLIC4, LMNA, PALLD, ZHX2, KLF13, TCF12, BACH2, HIPK2, GAS7,
MLF2, SIPA1L1, RARA, ATP2B4, CEMIP2, RERE, DUSP10, MSN, PTPRE, ACTB, IRS2, SLC7A5, ETV5, CEBPB, CXCL10, GNPDA1, SULF2, LPAR1, AHR, NRP1, RNF213, ITGA6, TBC1D1, MBNL1, FANCA,
ABTB2, VEGFA, ZYX, PRKCE, MAFB, PLAUR, FGFR1, PRNP, ELK3, KIAA1217, SLCO3A1, SMARCA2, BCL2L11, CITED2, ZBTB20, JAG1, SLC6A6, TRIO, LMNB1, CBLB, PML, EPAS1, IRF8, CRIM1, TNFRSF1A,
IVNS1ABP, RUNX3, CREB3L2, TEAD1, EGFR, GSE1, IFIH1, SOX9, BAZ1A, TNS1, CREB5, CXCR4, MED13L, KLF3, DNMT3A, ITPR2, MAF, DHX15, SAMHD1, ADAM19, LTBP1, KDM6B, TINAGL1, ENC1, TSC22D1,
CD82, CALD1, RHOB, PFKP, ELMO1, MTSS1, HOOK3, SRCAP, IER3, SDC4, TNFAIP2, BCL11A, BASP1, SATB1, EPHA2, MACF1, ABHD2, TOX4, CD47, KLF7, RAB31, MEF2D, CHD6
